Set: PMC3146784__F2
Species: Homo sapiens
Database: Harmonizome dataset PFOCR Pathway Figure Associations 2023
Description: TLR ligands and signalling (Pathway Figure Optical Character Recognition, )
Study: PMC3146784
Link: https://pfocr.wikipathways.org/figures/PMC3146784__F2.html
Set type: pathway

Genes (11):
IRF3, IRF7, MYD88, TIRAP, TLR2, TLR3, TLR4, TLR5, TLR6, TLR7, TLR9
